chemical compound accumulation: decreased (zinc cation)
Saccharomyces cerevisiae S288C, Saccharomyces Genome Database phenotype annotations

Parent terms: is a chemical compound accumulation: decreased

Genes whose perturbation gives this phenotype (31):
- YPT35 (Ypt35p): null, systematic mutation set PMID:23151179
- GRE3 (trifunctional aldehyde reductase/xylose reductase/glucose 1-dehydrogenase (NADP(+))): null, systematic mutation set PMID:23151179
- VAB2 (Vab2p): null, systematic mutation set PMID:23151179
- YCK2 (serine/threonine protein kinase YCK2): null, systematic mutation set PMID:23151179
- YCL007C: null, systematic mutation set PMID:23151179
- TRP3 (bifunctional anthranilate synthase/indole-3-glycerol-phosphate synthase): null, systematic mutation set PMID:23151179
- RSM22 (tRNA methyltransferase RSM22): null, systematic mutation set PMID:23151179
- YOR331C: null, systematic mutation set PMID:23151179
- NSR1 (Nsr1p): null, systematic mutation set PMID:23151179
- SRN2 (ESCRT-I subunit protein SRN2): null, systematic mutation set PMID:23151179
- RPP2B (ribosomal protein P2 RPP2B): null, systematic mutation set PMID:23151179
- AIM17 (Aim17p): null, systematic mutation set PMID:23151179
- NPL3 (mRNA-binding protein NPL3): null, systematic mutation set PMID:23151179
- EDC3 (Edc3p): null, systematic mutation set PMID:23151179
- VPS16 (tethering complex subunit VPS16): null, systematic mutation set PMID:23151179
- RTT107 (Rtt107p): null, systematic mutation set PMID:23151179
- YBR182C-A (uncharacterized protein): null, systematic mutation set PMID:23151179
- AIM9 (Aim9p): null, systematic mutation set PMID:23151179
- YDR426C: null, systematic mutation set PMID:23151179
- TPD3 (protein phosphatase 2A structural subunit TPD3): null, systematic mutation set PMID:23151179
- VPH2 (Vph2p): null, systematic mutation set PMID:23151179
- APE1 (metalloaminopeptidase APE1): null, systematic mutation set PMID:23151179
- MUP3 (Mup3p): null, systematic mutation set PMID:23151179
- YEL008W (uncharacterized protein): null, systematic mutation set PMID:23151179
- ANS1 (Ans1p): null, systematic mutation set PMID:23151179
- GET1 (GET complex subunit GET1): null, systematic mutation set PMID:23151179
- ISW2 (DNA translocase): null, systematic mutation set PMID:23151179
- MIT1 (Mit1p): null, systematic mutation set PMID:23151179
- NCA2 (Nca2p): null, systematic mutation set PMID:23151179
- VMA1 (H(+)-transporting V1 sector ATPase subunit A): null, systematic mutation set PMID:23151179
- HSC82 (Hsp90 family chaperone HSC82): null, systematic mutation set PMID:23151179
